phospholipase C-activating angiotensin-activated signaling pathway
Gallus gallus, Gene Ontology annotations

A phospholipase C-activating G protein-coupled receptor signaling pathway initiated by angiotensin binding to its receptor on the surface of a target cell, and ending with the regulation of a downstream cellular process, e.g. transcription.

Identifier: GO:0086097
Synonyms: angiotensin-mediated signaling pathway via activation of phospholipase C; Gq-coupled angiotensin receptor signaling pathway; phospholipase C-activating angiotensin receptor signaling pathway; PLC-activating angiotensin receptor signaling pathway
Parent terms: is a phospholipase C-activating G protein-coupled receptor signaling pathway; is a angiotensin-activated signaling pathway
Aspect: biological process
Evidence codes: IEA electronic annotation

Genes annotated directly (3):
- ACTN2 (actinin alpha 2): involved in, IEA
- E1BVU0: involved in, IEA
- AGTR1 (angiotensin II receptor type 1): involved in, IEA
